Gene set: PMC3048376__F9
Species: Homo sapiens
Database: Harmonizome dataset PFOCR Pathway Figure Associations 2024
Description: Training Signaling Pathway Maps to Biochemical Data with Constrained Fuzzy Logic: Quantitative Analysis of Liver Cell Responses to Inflammatory Stimuli (Pathway Figure Optical Character Recognition, )
Study: PMC3048376
Link: https://pfocr.wikipathways.org/figures/PMC3048376__F9.html
Set type: pathway
Association: protein-pathway associations extracted from figures in published literature
Measurement: association by literature curation

Genes (10):
IL1B, TRAF6, IGF1, STAT3, IL4, IFNG, TGFA, IL6, MTOR, IL10
